Relations of Homo sapiens RPS13 in curated interaction databases, through Pathway Commons

RPS13 interacts with AAR2 (BioGRID) [PMID 28515276]; ACE2 (BioGRID) [PMID 36057605]; ACIN1 (BioGRID) [PMID 26344197]; ACO2 (BioGRID) [PMID 27684187]; ACTB (IntAct) [PMID 15047060]; ADARB1 (BioGRID) [PMID 33961781]; AGO1 (IntAct) [PMID 17932509]; AGO2 (IntAct) [PMID 17932509]; AHSA1 (BioGRID) [PMID 26693507]; ANLN (BioGRID) [PMID 31586073]; ANXA1 (IntAct) [PMID 15047060]; ANXA2 (IntAct/BioGRID) [PMID 15047060, 22939629]; ANXA6 (IntAct) [PMID 15047060]; APOBEC3C (BioGRID) [PMID 33961781]; AR (BioGRID) [PMID 32814769]; ARAF (BioGRID) [PMID 29777862]; ARIH2 (BioGRID) [PMID 31253590]; ARRB2 (IntAct/BioGRID) [PMID 17620599]; ASCC2 (BioGRID) [PMID 33961781]; ASCC3 (BioGRID) [PMID 33961781]; ATG13 (BioGRID) [PMID 35271311]; ATG4B (BioGRID) [PMID 35271311]; ATP5F1A (IntAct) [PMID 15047060]; ATXN2 (IntAct) [PMID 26184334]; ATXN3 (BioGRID) [PMID 30455355].
RPS13 interacts with AURKB (BioGRID) [PMID 31586073]; BAG1 (BioGRID) [PMID 34428256]; BAG2 (IntAct) [PMID 18457437]; BAP1 (BioGRID) [PMID 35446349]; BBX (BioGRID) [PMID 33961781]; BCR (IntAct) [PMID 31585087]; BIRC3 (BioGRID) [PMID 30948266]; BLM (BioGRID) [PMID 33961781]; BMI1 (IntAct) [PMID 34316702]; BMP4 (BioGRID) [PMID 27684187]; BMS1 (BioGRID) [PMID 33961781]; BRCA1 (BioGRID) [PMID 25184681, 26831064]; BRD4 (BioGRID) [PMID 30554943, 31239290]; BRIX1 (BioGRID) [PMID 26344197]; BTF3 (BioGRID) [PMID 33644029]; BTRC (BioGRID) [PMID 36199071]; BYSL (BioGRID) [PMID 35271311]; C1QBP (IntAct) [PMID 26184334]; CAND1 (IntAct/BioGRID) [PMID 21145461]; CAPRIN1 (BioGRID) [PMID 35271311]; CAPZB (BioGRID) [PMID 35271311]; CCNF (BioGRID) [PMID 33729478, 36114006]; CCNT1 (BioGRID) [PMID 27684187]; CD4 (IntAct) [PMID 15047060]; CD81 (BioGRID) [PMID 23463506].
RPS13 interacts with CDC27 (BioGRID) [PMID 32152539]; CDC37 (HPRD) [PMID 14743216]; CDC5L (IntAct) [PMID 20467437]; CDK2 (BioGRID) [PMID 21319273]; CDK7 (BioGRID) [PMID 36042349]; CDK9 (BioGRID) [PMID 26209609]; CEP250 (BioGRID) [PMID 23443559]; CEP63 (IntAct) [PMID 35709258]; CFTR (IntAct/BioGRID) [PMID 26618866, 29924966, 36012204]; CHD3 (BioGRID) [PMID 28977666]; CHD4 (BioGRID) [PMID 28977666]; CHMP4B (BioGRID) [PMID 31586073]; CHMP4C (BioGRID) [PMID 31586073]; CHUK (HPRD) [PMID 14743216]; CIT (BioGRID) [PMID 31586073]; CLIP4 (BioGRID) [PMID 34133714]; CMSS1 (BioGRID) [PMID 33961781]; CMTR1 (BioGRID) [PMID 30320910]; CNBP (IntAct/BioGRID) [PMID 28514442, 33961781]; COPS5 (IntAct/BioGRID) [PMID 21145461]; CPEB1 (IntAct/BioGRID) [PMID 35140242]; CRB1 (IntAct) [PMID 26184334]; CTBP1 (IntAct) [PMID 31041561]; CTCF (BioGRID) [PMID 30459231, 35271311]; CUL1 (IntAct/BioGRID) [PMID 21145461].
RPS13 interacts with CUL2 (IntAct/BioGRID) [PMID 21145461]; CUL3 (IntAct/BioGRID) [PMID 21145461, 35563538]; CUL5 (IntAct/BioGRID) [PMID 21145461]; CUL7 (BioGRID) [PMID 24711643]; CYLD (BioGRID) [PMID 27591049]; DCC (IntAct/BioGRID) [PMID 20434207]; DCPS (BioGRID) [PMID 29478914]; DDRGK1 (BioGRID) [PMID 32807901]; DDX3X (IntAct/HPRD) [PMID 14743216, 15047060]; DDX5 (IntAct) [PMID 15047060]; DDX6 (IntAct/BioGRID) [PMID 26184334, 35271311]; DGCR8 (IntAct/BioGRID) [PMID 28514442, 33961781]; DHRS2 (IntAct) [PMID 15047060]; DHX36 (BioGRID) [PMID 33961781]; DHX57 (BioGRID) [PMID 33961781]; DIMT1 (BioGRID) [PMID 26344197]; DISC1 (IntAct/BioGRID) [PMID 29961565]; DNAJC2 (BioGRID) [PMID 33957083, 35271311]; DOT1L (BioGRID) [PMID 35850772]; DRG1 (BioGRID) [PMID 35271311]; DSP (BIND) [PMID 12426320]; DTX3 (BioGRID) [PMID 33403043]; DUX4 (IntAct/BioGRID) [PMID 26816005]; DYNC1I2 (BioGRID) [PMID 22863883]; E4F1 (BioGRID) [PMID 33961781].
RPS13 interacts with ECT2 (BioGRID) [PMID 31586073]; EDC3 (IntAct) [PMID 26184334]; EDC4 (IntAct) [PMID 26184334]; EEF1A1 (BioGRID) [PMID 22939629, 26344197]; EEF1B2 (IntAct) [PMID 15047060]; EFTUD2 (BioGRID) [PMID 28515276]; EIF2A (BioGRID) [PMID 26344197]; EIF2S3 (BioGRID) [PMID 35271311]; EIF3B (IntAct/BioGRID) [PMID 15047060, 35271311]; EIF3C (IntAct) [PMID 15047060]; EIF3D (IntAct) [PMID 15047060]; EIF3E (IntAct/BioGRID) [PMID 15047060, 26496610]; EIF3G (BioGRID) [PMID 35271311]; EIF3I (IntAct/BioGRID) [PMID 15047060, 26344197]; EIF3K (IntAct) [PMID 15047060]; EIF3L (BioGRID) [PMID 22863883]; EIF3M (IntAct) [PMID 15047060]; EIF4A2 (IntAct) [PMID 15047060]; EIF4B (BioGRID) [PMID 29228324]; EIF4ENIF1 (IntAct) [PMID 26184334]; EIF4G1 (BioGRID) [PMID 24248602]; EMC4 (BioGRID) [PMID 35271311]; EMC8 (BioGRID) [PMID 35271311]; EMC9 (BioGRID) [PMID 35271311]; ENO1 (IntAct) [PMID 15047060].
RPS13 interacts with ENY2 (BioGRID) [PMID 35271311]; ERBIN (IntAct) [PMID 31585087]; ESR1 (IntAct/BioGRID) [PMID 21182205]; ESR2 (IntAct) [PMID 21182203]; EZH2 (BioGRID) [PMID 36517590]; EZR (IntAct/BioGRID) [PMID 29568061]; FANCD2 (BioGRID) [PMID 31180492]; FARSB (IntAct) [PMID 15047060]; FAU (IntAct/BioGRID) [PMID 22863883, 22939629, 25901680, 29143818]; FBL (BioGRID/HPRD) [PMID 14743216, 22939629, 26344197]; FBP1 (BioGRID) [PMID 32041737]; FBXO42 (BioGRID) [PMID 36129980]; FBXW7 (BioGRID) [PMID 33658012]; FGF13 (BioGRID) [PMID 33961781]; FGF17 (BioGRID) [PMID 33961781]; FGFBP1 (BioGRID) [PMID 33961781]; FGFR1 (IntAct) [PMID 31585087]; FN1 (BioGRID) [PMID 19738201]; FOLR1 (BioGRID) [PMID 34185411]; FUS (IntAct) [PMID 27460707]; FZR1 (BioGRID) [PMID 33306668]; G3BP1 (BioGRID) [PMID 35271311]; G3BP2 (IntAct/BioGRID) [PMID 34901782, 35271311]; GABARAP (IntAct) [PMID 20562859]; GABARAPL1 (IntAct) [PMID 20562859].
RPS13 interacts with GABARAPL2 (IntAct) [PMID 20562859]; GAN (BioGRID) [PMID 26460568]; GAPDH (IntAct) [PMID 15047060]; GCN1 (BioGRID) [PMID 36638793]; GLG1 (HPRD) [PMID 14743216]; GNAI2 (IntAct) [PMID 15047060]; GRB2 (IntAct) [PMID 12577067]; GRWD1 (BioGRID) [PMID 29991511]; GSPT1 (BioGRID) [PMID 35271311]; GTF2I (HPRD) [PMID 14743216]; H1-1 (BioGRID) [PMID 33961781]; H1-3 (BioGRID) [PMID 33961781]; H1-4 (BioGRID) [PMID 33961781]; H1-5 (BioGRID) [PMID 33961781]; H2AB2 (BioGRID) [PMID 33961781]; H2AB3 (BioGRID) [PMID 33961781]; H2AC21 (BioGRID) [PMID 33961781]; H2AC7 (BioGRID) [PMID 22939629]; H2BC10 (IntAct) [PMID 15047060]; H2BC4 (IntAct) [PMID 15047060]; H2BC6 (IntAct) [PMID 15047060]; H2BC7 (IntAct) [PMID 15047060]; H2BC8 (IntAct) [PMID 15047060]; H4C1 (BioGRID) [PMID 30804502]; H4C11 (BioGRID) [PMID 30804502].
RPS13 interacts with H4C12 (BioGRID) [PMID 30804502]; H4C13 (BioGRID) [PMID 30804502]; H4C14 (BioGRID) [PMID 30804502]; H4C15 (BioGRID) [PMID 30804502]; H4C16 (BioGRID) [PMID 30804502]; H4C2 (BioGRID) [PMID 30804502]; H4C3 (BioGRID) [PMID 30804502]; H4C4 (BioGRID) [PMID 30804502]; H4C5 (BioGRID) [PMID 30804502]; H4C6 (BioGRID) [PMID 30804502]; H4C8 (BioGRID) [PMID 30804502]; H4C9 (BioGRID) [PMID 30804502]; HAUS2 (BioGRID) [PMID 23443559]; HDAC6 (BioGRID) [PMID 35676659]; HEXIM1 (BioGRID) [PMID 29845934]; HMGB1 (IntAct/BioGRID) [PMID 29721183]; HNRNPA1 (IntAct) [PMID 15047060, 26184334]; HNRNPA2B1 (IntAct) [PMID 15047060, 26184334]; HNRNPA3 (BioGRID) [PMID 22939629]; HNRNPD (IntAct) [PMID 15047060]; HNRNPH1 (IntAct) [PMID 15047060]; HNRNPH2 (IntAct) [PMID 26184334]; HNRNPM (BioGRID) [PMID 22939629]; HNRNPU (IntAct/BioGRID) [PMID 22939629, 26496610]; HSP90AA1 (IntAct/HPRD) [PMID 14743216, 15047060].
RPS13 interacts with HSP90AB1 (IntAct/HPRD) [PMID 14743216, 15047060]; HSPA5 (BioGRID) [PMID 36042349]; HSPA8 (IntAct) [PMID 15047060]; HSPD1 (IntAct) [PMID 15047060]; HUWE1 (BioGRID) [PMID 25147182]; ICAM1 (BioGRID) [PMID 23463506]; IGF2BP3 (BioGRID) [PMID 35031058]; IGSF8 (BioGRID) [PMID 23463506]; IKBKB (HPRD) [PMID 14743216]; IKBKG (HPRD) [PMID 14743216]; ILF2 (BioGRID) [PMID 22939629]; ILF3 (BioGRID) [PMID 22939629, 35271311]; IMP3 (BioGRID) [PMID 26344197]; INS (BioGRID) [PMID 32457219]; IQGAP1 (BioGRID) [PMID 27684187]; ITFG1 (BioGRID) [PMID 25437307]; ITGA4 (BioGRID) [PMID 22623428]; JUN (IntAct) [PMID 25609649]; JUP (BioGRID) [PMID 27684187]; KCMF1 (BioGRID) [PMID 22863883]; KDR (IntAct) [PMID 31585087]; KIF14 (BioGRID) [PMID 31586073]; KIF20A (BioGRID) [PMID 31586073]; KIF23 (BioGRID) [PMID 31586073]; KIF2A (BioGRID) [PMID 33961781].
RPS13 interacts with KLF15 (IntAct/BioGRID) [PMID 35140242]; KLF16 (IntAct/BioGRID) [PMID 35140242]; KLF4 (IntAct/BioGRID) [PMID 35140242]; KLF8 (IntAct/BioGRID) [PMID 35140242]; KPNB1 (IntAct) [PMID 15047060]; KRI1 (BioGRID) [PMID 33961781]; KRR1 (IntAct/BioGRID) [PMID 24981860, 33961781]; LARP1 (BioGRID) [PMID 22863883]; LARP7 (BioGRID) [PMID 26725010, 29845934]; LARS1 (BioGRID) [PMID 22863883]; LCK (IntAct) [PMID 15047060]; LIN28A (IntAct/BioGRID) [PMID 33961781, 34816099]; LLPH (BioGRID) [PMID 33961781]; LOXL2 (BioGRID) [PMID 31409639]; LRPPRC (IntAct) [PMID 15047060]; LRRK2 (IntAct) [PMID 24725412, 31046837]; LSM12 (IntAct) [PMID 26184334]; LSM14A (IntAct) [PMID 26184334]; LTV1 (BioGRID) [PMID 33961781]; LUZP4 (BioGRID) [PMID 25662211]; MACROH2A2 (IntAct/BioGRID) [PMID 28514442]; MAD2L2 (BioGRID) [PMID 30154076]; MAGEB10 (IntAct/BioGRID) [PMID 28514442]; MAGEB2 (BioGRID) [PMID 33961781]; MAP1B (IntAct) [PMID 26184334].
RPS13 interacts with MAP1LC3A (IntAct) [PMID 20562859]; MAP3K1 (IntAct/DIP/BioGRID) [PMID 14743216]; MAP3K14 (IntAct/DIP/BioGRID/HPRD) [PMID 14743216, 31980649]; MAP3K8 (HPRD) [PMID 14743216]; MAPT (IntAct) [PMID 26269332, 35063084]; MATR3 (BioGRID) [PMID 29511296]; MAX (BIND) [PMID 12808131]; MCM2 (BioGRID) [PMID 25963833]; MCRIP1 (IntAct) [PMID 26184334]; MCRIP2 (IntAct) [PMID 26184334]; MEN1 (BioGRID) [PMID 35850772]; MEPCE (BioGRID) [PMID 29845934]; METAP2 (BioGRID) [PMID 35271311]; METTL14 (IntAct/BioGRID) [PMID 29507755]; METTL17 (BioGRID) [PMID 24981860]; MICALL2 (BioGRID) [PMID 36307841]; MKRN1 (BioGRID) [PMID 31640799]; MME (IntAct) [PMID 15047060]; MOV10 (BioGRID) [PMID 22939629]; MTF1 (BioGRID) [PMID 28416769]; MYBBP1A (BioGRID) [PMID 22939629]; MYC (BIND/BioGRID) [PMID 12808131, 29467282, 35013218, 36424410]; MYCN (BioGRID) [PMID 35013218]; MYL12A (IntAct) [PMID 15047060]; MYL6 (IntAct) [PMID 15047060].
RPS13 interacts with NACA2 (BioGRID) [PMID 22939629]; NBEAL2 (IntAct) [PMID 29187380]; NCAPD3 (IntAct) [PMID 29028794]; NCAPH (BioGRID) [PMID 35271311]; NCBP1 (IntAct) [PMID 32960270]; NCL (IntAct/BioGRID) [PMID 15047060, 27049334]; NDN (BioGRID) [PMID 32529326]; NEDD8 (IntAct) [PMID 18274552]; NEK4 (IntAct/BioGRID) [PMID 25798074]; NFIA (BioGRID) [PMID 22939629]; NFKB1 (HPRD) [PMID 14743216]; NFKB2 (IntAct/DIP/BioGRID/HPRD) [PMID 14743216]; NFKBIA (HPRD) [PMID 14743216]; NFKBIB (HPRD) [PMID 14743216]; NFX1 (BioGRID) [PMID 31059266]; NGB (BioGRID) [PMID 31405213]; NOB1 (BioGRID) [PMID 33961781]; NOC2L (BioGRID) [PMID 33961781]; NOG (BioGRID) [PMID 33961781]; NOP14 (BioGRID) [PMID 33961781]; NOP56 (BioGRID) [PMID 22939629]; NOP58 (BioGRID) [PMID 22939629]; NOP9 (BioGRID) [PMID 33961781]; NPM1 (IntAct/BioGRID) [PMID 15047060, 26496610]; NR2C2 (BioGRID) [PMID 30463901].
RPS13 interacts with NREP (BioGRID) [PMID 25336651]; NTRK1 (BioGRID) [PMID 25921289]; NUFIP2 (IntAct) [PMID 26184334]; NUMA1 (BioGRID) [PMID 26344197]; P4HA2 (IntAct/BioGRID) [PMID 30021884]; PABPC1 (IntAct) [PMID 26184334]; PABPC3 (IntAct) [PMID 26184334]; PAFAH1B1 (BioGRID) [PMID 37689310]; PAGE4 (BioGRID) [PMID 32698014]; PAK4 (IntAct) [PMID 29100370]; PARN (BioGRID) [PMID 33961781]; PDCD4 (IntAct/BioGRID) [PMID 12054647]; PDZD8 (BioGRID) [PMID 35271311]; PHB1 (IntAct/BioGRID) [PMID 15047060, 27025967]; PIH1D1 (BioGRID) [PMID 28515276]; PKP3 (BIND) [PMID 12707304]; PLEKHA4 (BioGRID) [PMID 31091453]; PNO1 (BioGRID) [PMID 22863883]; PPAN (IntAct/BioGRID) [PMID 28514442]; PPIL3 (BioGRID) [PMID 34133714]; PPP1CC (IntAct/BioGRID) [PMID 28330616, 30344098]; PPP2R2A (IntAct/BioGRID) [PMID 28330616]; PPT1 (BioGRID) [PMID 26217791]; PRAME (BioGRID) [PMID 22912744]; PRC1 (BioGRID) [PMID 31586073].
RPS13 interacts with PRDX4 (HPRD) [PMID 12054647]; PRKAB2 (IntAct) [PMID 24625528]; PRKN (IntAct/BioGRID) [PMID 25959826, 32929329, 35256949]; PRKRA (BioGRID) [PMID 33961781]; PRPF38A (IntAct/BioGRID) [PMID 27173435]; PRPF6 (BioGRID) [PMID 22939629]; PRPF8 (BioGRID) [PMID 28515276]; PRR11 (IntAct/BioGRID) [PMID 26186194, 28514442, 33961781]; PRR3 (BioGRID) [PMID 33961781]; PSMC1 (BioGRID) [PMID 22863883]; PSMC5 (BioGRID) [PMID 22863883]; PSMD3 (BioGRID) [PMID 22863883]; PSMD7 (BioGRID) [PMID 22863883]; PSPC1 (BioGRID) [PMID 35271311]; PTEN (BioGRID) [PMID 26561776, 31685992]; PTPN11 (IntAct) [PMID 31585087]; PTPRC (IntAct) [PMID 31585087]; PYM1 (BioGRID) [PMID 22863883]; RACK1 (IntAct/BioGRID) [PMID 15047060, 22863883, 25901680, 29143818, 35271311]; RAD21 (BioGRID) [PMID 22145905]; RAN (IntAct) [PMID 15047060]; RANBP9 (BioGRID) [PMID 22863883]; RARA (BioGRID) [PMID 26496610]; RB1CC1 (BioGRID) [PMID 34226595]; RBFOX2 (BioGRID) [PMID 34133714].
RPS13 interacts with RBM19 (BioGRID) [PMID 33961781]; RBM28 (BioGRID) [PMID 33961781]; RBM34 (IntAct/BioGRID) [PMID 28514442, 33961781]; RBM39 (BioGRID) [PMID 16051665, 28302793]; RBM42 (BioGRID) [PMID 35271311]; RBM45 (IntAct/BioGRID) [PMID 26979993]; RBM8A (BioGRID) [PMID 35271311]; RC3H1 (BioGRID) [PMID 26170170, 30209976]; RC3H2 (BioGRID) [PMID 30209976]; RCHY1 (BioGRID) [PMID 34091597]; RECQL4 (BioGRID) [PMID 29229926]; REL (HPRD) [PMID 14743216]; RELA (IntAct/HPRD) [PMID 14743216]; RELB (HPRD) [PMID 14743216]; REST (BioGRID) [PMID 27976729]; RHOF (BioGRID) [PMID 31871319]; RHOJ (BioGRID) [PMID 31871319]; RHOV (BioGRID) [PMID 31871319]; RIN3 (BioGRID) [PMID 32552912]; RIOK1 (BioGRID) [PMID 21081503]; RIOK2 (BioGRID) [PMID 33961781]; RNF113A (BioGRID) [PMID 35819319]; RNF123 (BioGRID) [PMID 29676528]; RNF2 (BioGRID) [PMID 24457600]; RNF25 (BioGRID) [PMID 36638793].
RPS13 interacts with RNPS1 (BioGRID) [PMID 22939629]; RPL10 (IntAct/BioGRID) [PMID 22939629, 26344197, 26496610]; RPL10A (IntAct/BioGRID) [PMID 22939629, 25901680, 26344197, 29143818]; RPL10L (IntAct/BioGRID) [PMID 22939629, 25901680, 26344197, 29143818]; RPL11 (IntAct/BioGRID) [PMID 15047060, 22939629, 25901680, 26344197, 29143818, 33961781 and 1 more]; RPL12 (IntAct/BioGRID) [PMID 22939629, 26184334, 26344197]; RPL13 (IntAct/BioGRID) [PMID 22939629, 25901680, 26344197, 29143818, 33961781]; RPL13A (IntAct/BioGRID) [PMID 25901680, 26184334, 26344197, 29143818]; RPL14 (IntAct/BioGRID) [PMID 22939629, 25901680, 26184334, 26344197, 29143818]; RPL15 (IntAct/BioGRID) [PMID 22939629, 25901680, 26344197, 29143818]; RPL17 (IntAct/BioGRID) [PMID 22939629, 25901680, 26344197, 29143818, 33961781]; RPL18 (IntAct/BioGRID) [PMID 15047060, 22939629, 25901680, 26344197, 29143818]; RPL18A (IntAct/BioGRID) [PMID 22939629, 25901680, 26344197, 29143818]; RPL19 (IntAct/BioGRID) [PMID 22939629, 25901680, 26344197, 29143818, 33961781]; RPL21 (IntAct/BioGRID) [PMID 22939629, 25901680, 26344197, 29143818]; RPL22 (IntAct/BioGRID) [PMID 15047060, 22939629, 25901680, 26184334, 26344197, 29143818]; RPL23 (IntAct/BioGRID) [PMID 22939629, 25901680, 26344197, 29143818]; RPL23A (IntAct/BioGRID) [PMID 22939629, 25901680, 26344197, 29143818]; RPL24 (IntAct/BioGRID) [PMID 22939629, 25901680, 26184334, 26344197, 29143818]; RPL26 (IntAct/BioGRID) [PMID 25901680, 26344197, 29143818, 33961781]; RPL26L1 (BioGRID) [PMID 26344197, 33961781]; RPL27 (IntAct/BioGRID) [PMID 22939629, 25901680, 26344197, 29143818]; RPL27A (IntAct/BioGRID) [PMID 25901680, 26344197, 29143818]; RPL28 (IntAct) [PMID 25901680, 29143818]; RPL29 (IntAct) [PMID 25901680, 29143818].
RPS13 interacts with RPL3 (IntAct/BioGRID) [PMID 22939629, 25901680, 26344197, 29143818, 33961781]; RPL30 (IntAct/BioGRID/HPRD) [PMID 14743216, 22939629, 25901680, 26344197, 28514442, 29143818 and 1 more]; RPL31 (IntAct/BioGRID) [PMID 22939629, 25901680, 26344197, 29143818, 33961781]; RPL32 (IntAct/BioGRID) [PMID 25901680, 26344197, 29143818]; RPL34 (IntAct/BioGRID) [PMID 25901680, 26344197, 29143818]; RPL35 (IntAct/BioGRID) [PMID 25901680, 26344197, 29143818, 33961781]; RPL35A (IntAct/BioGRID) [PMID 25901680, 26344197, 29143818]; RPL36 (IntAct/BioGRID) [PMID 25901680, 26344197, 29143818]; RPL36A (IntAct) [PMID 25901680, 29143818]; RPL36AL (BioGRID) [PMID 33961781]; RPL37 (IntAct/BioGRID) [PMID 25901680, 26344197, 29143818]; RPL37A (IntAct/BioGRID) [PMID 22939629, 25901680, 26344197, 29143818]; RPL38 (IntAct/BioGRID) [PMID 22939629, 25901680, 26344197, 29143818]; RPL39 (IntAct) [PMID 25901680, 29143818]; RPL4 (IntAct/BioGRID/HPRD) [PMID 14743216, 22939629, 25901680, 26344197, 29143818, 33961781]; RPL41 (IntAct) [PMID 25901680, 29143818]; RPL5 (IntAct/BioGRID) [PMID 22939629, 25901680, 26344197, 29143818, 35271311]; RPL6 (IntAct/BioGRID/HPRD) [PMID 14743216, 22939629, 25901680, 26344197, 29143818]; RPL7 (IntAct/BioGRID) [PMID 15047060, 22939629, 25901680, 26184334, 26344197, 29143818]; RPL7A (IntAct/BioGRID) [PMID 15047060, 22939629, 25901680, 26344197, 29143818, 33961781]; RPL7L1 (BioGRID) [PMID 33961781]; RPL8 (IntAct/BioGRID/HPRD) [PMID 14743216, 22939629, 25901680, 26344197, 29143818]; RPL9 (IntAct/BioGRID) [PMID 22939629, 25901680, 26344197, 29143818]; RPL9P7 (IntAct/BioGRID) [PMID 22939629, 25901680, 26344197, 29143818]; RPL9P8 (IntAct/BioGRID) [PMID 22939629, 25901680, 26344197, 29143818].
RPS13 interacts with RPLP0 (IntAct/BioGRID) [PMID 15047060, 22939629, 26344197, 33961781]; RPLP0P6 (BioGRID) [PMID 22939629]; RPLP1 (IntAct/BioGRID) [PMID 15047060, 22939629, 26344197]; RPLP2 (BioGRID) [PMID 22939629, 26344197]; RPS10 (IntAct/BioGRID) [PMID 15047060, 22863883, 22939629, 25901680, 26344197, 29143818 and 1 more]; RPS11 (IntAct/BioGRID/HPRD) [PMID 14743216, 22939629, 25901680, 26344197, 29143818, 35271311]; RPS12 (IntAct/BioGRID) [PMID 15047060, 22863883, 22939629, 26344197, 29143818]; RPS14 (IntAct/BioGRID) [PMID 22863883, 22939629, 25901680, 26344197, 28514442, 29143818 and 1 more]; RPS15 (IntAct/BioGRID) [PMID 22939629, 25901680, 26344197, 29143818]; RPS15A (IntAct/BioGRID) [PMID 22863883, 22939629, 25901680, 26344197, 29143818]; RPS16 (IntAct/BioGRID) [PMID 22863883, 22939629, 25901680, 26344197, 29143818, 33961781 and 1 more]; RPS17 (IntAct/BioGRID) [PMID 22939629, 25901680, 29143818]; RPS18 (IntAct/BioGRID) [PMID 15047060, 22863883, 25901680, 26184334, 26344197, 29143818]; RPS19 (IntAct/BioGRID) [PMID 15047060, 20951136, 22863883, 22939629, 25901680, 26344197 and 2 more]; RPS2 (IntAct/BioGRID) [PMID 22863883, 22939629, 25901680, 26186194, 26344197, 29143818 and 1 more]; RPS20 (IntAct/BioGRID) [PMID 22863883, 22939629, 25901680, 26344197, 29143818]; RPS21 (IntAct/BioGRID) [PMID 22863883, 22939629, 25901680, 29143818]; RPS23 (IntAct/BioGRID) [PMID 22863883, 22939629, 25901680, 26344197, 29143818]; RPS24 (IntAct/BioGRID) [PMID 15047060, 22863883, 22939629, 25901680, 29143818]; RPS25 (IntAct/BioGRID) [PMID 22863883, 22939629, 25901680, 26344197, 29143818]; RPS26 (IntAct/BioGRID) [PMID 22863883, 22939629, 25901680, 26344197, 29143818]; RPS27 (IntAct/BioGRID) [PMID 22863883, 25901680, 26344197, 29143818]; RPS27A (IntAct/BioGRID) [PMID 22939629, 25901680, 29143818]; RPS27L (BioGRID) [PMID 22863883, 22939629]; RPS28 (IntAct/BioGRID) [PMID 22863883, 22939629, 25901680, 29143818].
RPS13 interacts with RPS29 (IntAct/BioGRID) [PMID 22863883, 25901680, 26344197, 29143818]; RPS3 (IntAct/BioGRID) [PMID 22863883, 22939629, 25901680, 26184334, 26344197, 29143818 and 1 more]; RPS3A (IntAct/BioGRID) [PMID 15047060, 22863883, 22939629, 25901680, 26344197, 29143818 and 1 more]; RPS4X (IntAct/BioGRID) [PMID 6188845, 15047060, 22863883, 22939629, 25901680, 26184334 and 2 more]; RPS5 (IntAct/BioGRID) [PMID 22863883, 22939629, 25901680, 26344197, 29143818]; RPS6 (IntAct/BioGRID) [PMID 22863883, 22939629, 25901680, 26344197, 29143818, 29568061 and 1 more]; RPS6KB2 (BioGRID) [PMID 30320934]; RPS7 (IntAct/BioGRID) [PMID 15047060, 22863883, 22939629, 25901680, 26344197, 29143818 and 1 more]; RPS8 (IntAct/BioGRID) [PMID 15047060, 20951136, 22863883, 22939629, 25901680, 26184334 and 4 more]; RPS9 (IntAct/BioGRID) [PMID 15047060, 22863883, 22939629, 25901680, 26344197, 29143818]; RPSA (IntAct/BioGRID) [PMID 15047060, 22863883, 22939629, 25901680, 26344197, 29143818]; RPSA2 (BioGRID) [PMID 33961781]; RRP12 (BioGRID) [PMID 33961781]; RRP1B (IntAct) [PMID 20926688]; RRS1 (IntAct/BioGRID) [PMID 28514442, 33961781]; RSL1D1 (BioGRID) [PMID 22939629, 33961781]; SEC61B (BioGRID) [PMID 35271311]; SFN (BioGRID) [PMID 17361185]; SH2B3 (IntAct) [PMID 31585087]; SLFN11 (BioGRID) [PMID 33536335]; SMURF1 (BioGRID) [PMID 23184937]; SNAI1 (BioGRID) [PMID 29331416]; SNRNP70 (BioGRID) [PMID 29802200]; SNU13 (BioGRID) [PMID 22939629]; SOX15 (IntAct/BioGRID) [PMID 35140242].
RPS13 interacts with SOX2 (BioGRID) [PMID 21280222]; SOX5 (IntAct/BioGRID) [PMID 35140242]; SOX6 (IntAct/BioGRID) [PMID 35140242]; SPOP (BioGRID) [PMID 32905556]; SPP1 (BioGRID) [PMID 22779921]; SPRTN (BioGRID) [PMID 33567341]; SPTY2D1 (BioGRID) [PMID 33961781]; SRBD1 (BioGRID) [PMID 33961781]; SRP19 (BioGRID) [PMID 35271311]; SRP68 (BioGRID) [PMID 33961781, 35271311]; SRP72 (BioGRID) [PMID 35271311]; SRP9 (BioGRID) [PMID 35271311]; SRRM2 (IntAct/BioGRID) [PMID 16159877, 26184334, 26344197]; SRSF1 (IntAct) [PMID 26184334]; SRSF3 (BioGRID) [PMID 33961781]; SRSF4 (BioGRID) [PMID 33961781]; SRSF5 (BioGRID) [PMID 33961781]; SRSF6 (BioGRID) [PMID 33961781]; SSB (BioGRID) [PMID 35271311]; SSRP1 (IntAct) [PMID 15047060]; STAU1 (BioGRID) [PMID 30948266]; STIP1 (BioGRID) [PMID 33239621]; STXBP1 (IntAct) [PMID 31413325]; SURF2 (BioGRID) [PMID 26186194]; SURF6 (BioGRID) [PMID 33961781].
RPS13 interacts with TAF1 (BIND) [PMID 12808131]; TAL1 (IntAct/BioGRID) [PMID 35140242]; TCF3 (BioGRID) [PMID 22354994]; TFCP2 (BioGRID) [PMID 31501420]; TGFB1 (BioGRID) [PMID 27684187]; TIPARP (BioGRID) [PMID 35439318]; TLE2 (BioGRID) [PMID 37689310]; TLX1 (IntAct/BioGRID) [PMID 35140242]; TNF (BioGRID) [PMID 27545878]; TNIP2 (HPRD) [PMID 14743216]; TNPO1 (IntAct) [PMID 15047060]; TP53 (BioGRID) [PMID 25144556]; TRIM14 (BioGRID) [PMID 29053956]; TRIM25 (BioGRID) [PMID 29117863]; TRIM31 (BioGRID) [PMID 34650049]; TRIM37 (BioGRID) [PMID 33194618]; TRIM67 (BioGRID) [PMID 36215168]; TRIP4 (BioGRID) [PMID 27684187]; TRMT1L (BioGRID) [PMID 33961781]; TSR1 (BioGRID) [PMID 22863883, 33961781, 35271311]; TUBA1A (IntAct) [PMID 15047060]; TUBB (IntAct) [PMID 15047060]; TUBG1 (BioGRID) [PMID 23443559]; TUFM (BioGRID) [PMID 22939629]; TUT7 (BioGRID) [PMID 33961781].
RPS13 interacts with U2AF1 (BioGRID) [PMID 22939629]; UBA52 (IntAct) [PMID 25901680, 29143818]; UBB (IntAct) [PMID 15047060]; UFL1 (BioGRID) [PMID 32807901]; UTP23 (BioGRID) [PMID 33961781]; VCAM1 (IntAct/BioGRID) [PMID 19738201, 22623428]; VCP (BioGRID) [PMID 23383273, 35562734]; VDAC1 (IntAct) [PMID 15047060]; VDAC2 (IntAct) [PMID 15047060]; VDAC3 (IntAct) [PMID 15047060]; VIM (IntAct) [PMID 15047060]; VRK1 (BioGRID) [PMID 28927264]; WDR46 (BioGRID) [PMID 28514442]; WDR5 (BioGRID) [PMID 33022573]; WDR77 (BioGRID) [PMID 28977470]; WWP2 (BioGRID) [PMID 31048545]; XPO1 (BioGRID) [PMID 26673895]; XRN1 (BioGRID) [PMID 33961781]; YAP1 (BioGRID) [PMID 31501420]; YBX1 (IntAct) [PMID 15047060]; YWHAE (IntAct) [PMID 26184334]; YWHAG (IntAct) [PMID 26184334]; ZBTB1 (BioGRID) [PMID 24657165]; ZBTB18 (IntAct) [PMID 35800763]; ZBTB47 (BioGRID) [PMID 33961781].
RPS13 interacts with ZC3H10 (BioGRID) [PMID 33961781]; ZC3H18 (IntAct/BioGRID) [PMID 29298432]; ZC3HAV1 (IntAct/BioGRID) [PMID 28514442, 33961781]; ZEB1 (BioGRID) [PMID 34462429]; ZFP36L2 (BioGRID) [PMID 29449217]; ZNF273 (BioGRID) [PMID 33961781]; ZNF346 (BioGRID) [PMID 33961781]; ZNF668 (BioGRID) [PMID 33961781]; ZNF689 (BioGRID) [PMID 33961781]; ZNF70 (BioGRID) [PMID 33961781]; ZRANB1 (BioGRID) [PMID 35944360].
RPS13 is in a complex with ACTA2 (CORUM) [PMID 12777385]; ACTG2 (CORUM) [PMID 12777385]; BRIX1 (CORUM) [PMID 12777385]; CDC37 (CORUM) [PMID 14743216]; CHUK (CORUM) [PMID 14743216]; DDX21 (CORUM) [PMID 12777385]; DDX3X (CORUM) [PMID 14743216]; DHX9 (CORUM) [PMID 12777385]; EBNA1BP2 (CORUM) [PMID 12777385]; EEF1A1 (CORUM) [PMID 12777385]; EEF2 (CORUM) [PMID 12777385]; FAU (IntAct/CORUM) [PMID 14681386, 14681455, 15883184, 25901680, 30075139]; FBL (CORUM) [PMID 12777385, 14743216]; GLG1 (CORUM) [PMID 14743216]; GNL3 (CORUM) [PMID 12777385]; GTF2I (CORUM) [PMID 14743216]; H1-10 (CORUM) [PMID 12777385]; H1-3 (CORUM) [PMID 12777385]; H2BC14 (CORUM) [PMID 12777385]; HNRNPA1 (CORUM) [PMID 12777385]; HNRNPM (CORUM) [PMID 12777385]; HNRNPU (CORUM) [PMID 12777385]; HSP90AA1 (CORUM) [PMID 14743216]; HSP90AB1 (CORUM) [PMID 14743216]; IGF2BP1 (CORUM) [PMID 12777385].
RPS13 is in a complex with IKBKB (CORUM) [PMID 14743216]; IKBKG (CORUM) [PMID 14743216]; ILF2 (CORUM) [PMID 12777385]; ILF3 (CORUM) [PMID 12777385]; LUC7L2 (CORUM) [PMID 12777385]; LYAR (CORUM) [PMID 12777385]; MAP3K14 (CORUM) [PMID 14743216]; MAP3K8 (CORUM) [PMID 14743216]; MYBBP1A (CORUM) [PMID 12777385]; NAP1L1 (CORUM) [PMID 12777385]; NCL (CORUM) [PMID 12777385]; NFKB1 (CORUM) [PMID 14743216]; NFKB2 (CORUM) [PMID 14743216]; NFKBIA (CORUM) [PMID 14743216]; NFKBIB (CORUM) [PMID 14743216]; NOLC1 (CORUM) [PMID 12777385]; NOP56 (CORUM) [PMID 12777385]; NOP58 (CORUM) [PMID 12777385]; NPM1 (CORUM) [PMID 12777385]; PWP1 (CORUM) [PMID 12777385]; RACK1 (IntAct) [PMID 14681455, 25901680, 30075139]; RBM28 (CORUM) [PMID 12777385]; REL (CORUM) [PMID 14743216]; RELA (CORUM) [PMID 14743216]; RELB (CORUM) [PMID 14743216].
RPS13 is in a complex with RNA18S5 (IntAct) [PMID 14681455, 25901680, 30075139]; RPL10 (CORUM) [PMID 12777385, 14681386]; RPL10A (CORUM) [PMID 12777385, 14681386]; RPL11 (CORUM) [PMID 12777385, 14681386]; RPL12 (CORUM) [PMID 12777385, 14681386]; RPL13 (CORUM) [PMID 12777385, 14681386]; RPL13A (CORUM) [PMID 12777385, 14681386]; RPL14 (CORUM) [PMID 12777385, 14681386]; RPL15 (CORUM) [PMID 12777385, 14681386]; RPL17 (CORUM) [PMID 12777385, 14681386]; RPL18 (CORUM) [PMID 12777385, 14681386]; RPL18A (CORUM) [PMID 12777385, 14681386]; RPL19 (CORUM) [PMID 12777385, 14681386]; RPL21 (CORUM) [PMID 12777385, 14681386]; RPL22 (CORUM) [PMID 12777385, 14681386]; RPL23 (CORUM) [PMID 12777385, 14681386]; RPL23A (CORUM) [PMID 12777385, 14681386]; RPL24 (CORUM) [PMID 12777385, 14681386]; RPL26 (CORUM) [PMID 12777385, 14681386]; RPL27 (CORUM) [PMID 12777385, 14681386]; RPL27A (CORUM) [PMID 12777385, 14681386]; RPL28 (CORUM) [PMID 12777385, 14681386]; RPL29 (CORUM) [PMID 12777385, 14681386]; RPL3 (CORUM) [PMID 12777385, 14681386]; RPL30 (CORUM) [PMID 12777385, 14681386, 14743216].
RPS13 is in a complex with RPL31 (CORUM) [PMID 12777385, 14681386]; RPL32 (CORUM) [PMID 12777385, 14681386]; RPL34 (CORUM) [PMID 14681386]; RPL35 (CORUM) [PMID 12777385, 14681386]; RPL35A (CORUM) [PMID 12777385, 14681386]; RPL36 (CORUM) [PMID 12777385, 14681386]; RPL36A (CORUM) [PMID 12777385, 14681386]; RPL37 (CORUM) [PMID 14681386]; RPL37A (CORUM) [PMID 12777385, 14681386]; RPL38 (CORUM) [PMID 14681386]; RPL39 (CORUM) [PMID 12777385, 14681386]; RPL4 (CORUM) [PMID 12777385, 14681386, 14743216]; RPL41 (CORUM) [PMID 14681386]; RPL5 (CORUM) [PMID 12777385, 14681386]; RPL6 (CORUM) [PMID 12777385, 14681386, 14743216]; RPL7 (CORUM) [PMID 12777385, 14681386]; RPL7A (CORUM) [PMID 12777385, 14681386]; RPL8 (CORUM) [PMID 12777385, 14681386, 14743216]; RPL9 (CORUM) [PMID 12777385, 14681386]; RPL9P7 (CORUM) [PMID 12777385, 14681386]; RPL9P8 (CORUM) [PMID 12777385, 14681386]; RPLP0 (CORUM) [PMID 12777385, 14681386]; RPLP1 (CORUM) [PMID 12777385, 14681386]; RPLP2 (CORUM) [PMID 12777385, 14681386]; RPS10 (IntAct/CORUM) [PMID 14681386, 14681455, 15883184, 25901680, 30075139].
RPS13 is in a complex with RPS11 (IntAct/CORUM) [PMID 12777385, 14681386, 14681455, 14743216, 15883184, 25901680 and 1 more]; RPS12 (IntAct/CORUM) [PMID 12777385, 14681386, 14681455, 15883184, 25901680, 30075139]; RPS14 (IntAct/CORUM) [PMID 12777385, 14681386, 14681455, 15883184, 25901680, 30075139]; RPS15 (IntAct/CORUM) [PMID 12777385, 14681386, 14681455, 15883184, 25901680, 30075139]; RPS15A (IntAct/CORUM) [PMID 12777385, 14681386, 14681455, 15883184, 25901680, 30075139]; RPS16 (IntAct/CORUM) [PMID 12777385, 14681386, 14681455, 15883184, 25901680, 30075139]; RPS17 (IntAct/CORUM) [PMID 12777385, 14681386, 14681455, 15883184, 25901680, 30075139]; RPS18 (IntAct/CORUM) [PMID 12777385, 14681386, 14681455, 15883184, 25901680, 30075139]; RPS19 (IntAct/CORUM) [PMID 14681386, 14681455, 15883184, 25901680, 30075139]; RPS2 (IntAct/CORUM) [PMID 12777385, 14681386, 14681455, 15883184, 25901680, 30075139]; RPS20 (IntAct/CORUM) [PMID 14681386, 14681455, 15883184, 25901680, 30075139]; RPS21 (IntAct/CORUM) [PMID 14681386, 14681455, 15883184, 25901680, 30075139]; RPS23 (IntAct/CORUM) [PMID 12777385, 14681386, 14681455, 15883184, 25901680, 30075139]; RPS24 (IntAct/CORUM) [PMID 12777385, 14681386, 14681455, 15883184, 25901680, 30075139]; RPS25 (IntAct/CORUM) [PMID 14681386, 14681455, 15883184, 25901680, 30075139]; RPS26 (IntAct/CORUM) [PMID 14681386, 14681455, 15883184, 25901680, 30075139]; RPS27 (CORUM) [PMID 14681386]; RPS27A (IntAct/CORUM) [PMID 14681386, 14681455, 15883184, 25901680, 30075139]; RPS28 (IntAct/CORUM) [PMID 14681386, 14681455, 15883184, 25901680, 30075139]; RPS29 (IntAct/CORUM) [PMID 12777385, 14681386, 14681455, 15883184, 25901680, 30075139]; RPS3 (IntAct/CORUM) [PMID 14681386, 14681455, 15883184, 25901680, 30075139]; RPS3A (IntAct/CORUM) [PMID 12777385, 14681386, 14681455, 15883184, 25901680, 30075139]; RPS4X (CORUM) [PMID 14681386, 15883184]; RPS4Y1 (CORUM) [PMID 14681386]; RPS5 (IntAct/CORUM) [PMID 14681386, 14681455, 15883184, 25901680, 30075139].
RPS13 is in a complex with RPS6 (IntAct/CORUM) [PMID 12777385, 14681386, 14681455, 15883184, 25901680, 30075139]; RPS7 (IntAct/CORUM) [PMID 12777385, 14681386, 14681455, 15883184, 25901680, 30075139]; RPS8 (IntAct/CORUM) [PMID 12777385, 14681386, 14681455, 15883184, 25901680, 30075139]; RPS9 (IntAct/CORUM) [PMID 12777385, 14681386, 14681455, 15883184, 25901680, 30075139]; RPSA (IntAct/CORUM) [PMID 14681386, 14681455, 15883184, 25901680, 30075139]; RSL1D1 (CORUM) [PMID 12777385]; SCYL2 (CORUM) [PMID 12777385]; SLC25A5 (CORUM) [PMID 12777385]; SNU13 (CORUM) [PMID 12777385]; SRP14 (CORUM) [PMID 12777385]; SRPK1 (CORUM) [PMID 12777385]; TCOF1 (CORUM) [PMID 12777385]; TNIP2 (CORUM) [PMID 14743216]; TOP1 (CORUM) [PMID 12777385]; TUBA1A (CORUM) [PMID 12777385]; TUBB1 (CORUM) [PMID 12777385]; TUFM (CORUM) [PMID 12777385]; U2AF1 (CORUM) [PMID 12777385]; U2AF2 (CORUM) [PMID 12777385]; UBA52 (CORUM) [PMID 14681386]; YBX1 (CORUM) [PMID 12777385].